Organism: Homo sapiens
Source: Harmonizome dataset Kinase Library Serine Threonine Kinome Atlas
Set type: kinase
Association: substrate-kinase associations from high-thorughput phosphoproteomics data
Measurement: protein phosphorylation by PSPA

Genes (100):
- IRS1 (insulin receptor substrate 1)
- SMAP2 (small ArfGAP2)
- CHAMP1 (chromosome alignment maintaining phosphoprotein 1)
- FGD5 (FYVE, RhoGEF and PH domain containing 5)
- SMN2 (survival of motor neuron 2, centromeric)
- FMNL1 (formin like 1)
- ARAP3 (ArfGAP with RhoGAP domain, ankyrin repeat and PH domain 3)
- PLEKHG2 (pleckstrin homology and RhoGEF domain containing G2)
- HABP4 (hyaluronan binding protein 4)
- SRSF4 (serine and arginine rich splicing factor 4)
- BAD (BCL2 associated agonist of cell death)
- YOD1 (YOD1 deubiquitinase)
- AKR1C2 (aldo-keto reductase family 1 member C2)
- CRACDL (CRACD like)
- H2BC4 (H2B clustered histone 4)
- H2BC12 (H2B clustered histone 12)
- H3C13 (H3 clustered histone 13)
- LBR (lamin B receptor)
- AKR1C1 (aldo-keto reductase family 1 member C1)
- CEP152 (centrosomal protein 152)
- TTN (titin)
- CRMP1 (collapsin response mediator protein 1)
- LOC102724334 (histone H2B type F-S-like)
- MICALL1 (MICAL like 1)
- AAK1 (AP2 associated kinase 1)
- TRIO (trio Rho guanine nucleotide exchange factor)
- ABHD11 (abhydrolase domain containing 11)
- GPSM3 (G protein signaling modulator 3)
- HSPA6 (heat shock protein family A (Hsp70) member 6)
- USP42 (ubiquitin specific peptidase 42)
- GTF2IRD1 (GTF2I repeat domain containing 1)
- ADD2 (adducin 2)
- ADD1 (adducin 1)
- MYH9 (myosin heavy chain 9)
- ZC3HAV1 (zinc finger CCCH-type containing, antiviral 1)
- YAP1 (Yes1 associated transcriptional regulator)
- ZYX (zyxin)
- PRR5 (proline rich 5)
- MARS1 (methionyl-tRNA synthetase 1)
- TXLNA (taxilin alpha)
- LRBA (LPS responsive beige-like anchor protein)
- AFDN (afadin, adherens junction formation factor)
- SLC25A11 (solute carrier family 25 member 11)
- VIM (vimentin)
- PAK6 (p21 (RAC1) activated kinase 6)
- LYSMD2 (LysM domain containing 2)
- ERRFI1 (ERBB receptor feedback inhibitor 1)
- RANBP2 (RAN binding protein 2)
- PRR15 (proline rich 15)
- EIF4B (eukaryotic translation initiation factor 4B)
- RASA3 (RAS p21 protein activator 3)
- BRD4 (bromodomain containing 4)
- GAB2 (GRB2 associated binding protein 2)
- DNAJB12 (DnaJ heat shock protein family (Hsp40) member B12)
- SRRM1 (serine and arginine repetitive matrix 1)
- TMCC3 (transmembrane and coiled-coil domain family 3)
- MEPCE (methylphosphate capping enzyme)
- NAV3 (neuron navigator 3)
- ALAD (aminolevulinate dehydratase)
- LSR (lipolysis stimulated lipoprotein receptor)
- KANK3 (KN motif and ankyrin repeat domains 3)
- PNN (pinin, desmosome associated protein)
- MZT2B (mitotic spindle organizing protein 2B)
- ZSCAN18 (zinc finger and SCAN domain containing 18)
- SSBP4 (single stranded DNA binding protein 4)
- AFF4 (ALF transcription elongation factor 4)
- DOCK5 (dedicator of cytokinesis 5)
- CAMSAP1 (calmodulin regulated spectrin associated protein 1)
- FGG (fibrinogen gamma chain)
- MAP4 (microtubule associated protein 4)
- RELA (RELA proto-oncogene, NF-kB subunit)
- AKR1B1 (aldo-keto reductase family 1 member B)
- PHF6 (PHD finger protein 6)
- NSD3 (nuclear receptor binding SET domain protein 3)
- INCENP (inner centromere protein)
- H3C7 (H3 clustered histone 7)
- MAP2K7 (mitogen-activated protein kinase kinase 7)
- LUZP1 (leucine zipper protein 1)
- DPYSL2 (dihydropyrimidinase like 2)
- CHD1 (chromodomain helicase DNA binding protein 1)
- CAMSAP2 (calmodulin regulated spectrin associated protein family member 2)
- H2BC21 (H2B clustered histone 21)
- ZNF692 (zinc finger protein 692)
- NKTR (natural killer cell triggering receptor)
- LATS1 (large tumor suppressor kinase 1)
- EVL (Enah/Vasp-like)
- INTS1 (integrator complex subunit 1)
- MYO9B (myosin IXB)
- CCDC86 (coiled-coil domain containing 86)
- CBFA2T3 (CBFA2/RUNX1 partner transcriptional co-repressor 3)
- IRF2BP2 (interferon regulatory factor 2 binding protein 2)
- TRPM7 (transient receptor potential cation channel subfamily M member 7)
- PIK3R4 (phosphoinositide-3-kinase regulatory subunit 4)
- CHAF1A (chromatin assembly factor 1 subunit A)
- JMY (junction mediating and regulatory protein, p53 cofactor)
- HNRNPUL2 (heterogeneous nuclear ribonucleoprotein U like 2)
- KIF1A (kinesin family member 1A)
- NELFE (negative elongation factor complex member E)
- MED1 (mediator complex subunit 1)
- TNS1 (tensin 1)

Gene set: CHAK2
transient receptor potential cation channel, subfamily M, member 6. This gene is predominantly expressed in the kidney and colon, and encodes a protein containing an ion channel domain and a protein kinase domain. It is crucial for magnesium homeostasis, and plays an essential role in epithelial magnesium transport and in the active magnesium absorption in the gut and kidney. Mutations in this gene are associated with hypomagnesemia with secondary hypocalcemia. Alternatively spliced transcript variants encoding different isoforms have been noted for this gene. [provided by RefSeq, Apr 2010] (NCBI Entrez Gene Database, 140803)
